Stem cell, Embryo
Homo sapiens, CellMarker 2.0

Cell Ontology: CL:0000034
Papers: LADL: Light-activated dynamic looping for endogenous gene expression control. Nature methods 2019 (PMID 31235883) | Genome-wide studies reveal the essential and opposite roles of ARID1A in controlling human cardiogenesis and neurogenesis from pluripotent stem cells. Genome biology 2020 (PMID 32646524) | Evaluating totipotency using criteria of increasing stringency. Nature cell biology 2021 (PMID 33420491) | In Pursuit of Adult Progenitors of Thymic Epithelial Cells. Frontiers in immunology 2021 (PMID 33717123) | CRISPR activation enables high-fidelity reprogramming into human pluripotent stem cells. Stem cell reports 2022 (PMID 35063129)
Tissue: Embryo
Condition: normal

Marker genes (16):
- POU5F1 (POU class 5 homeobox 1): reported as OCT4; experiment (PMID 31235883, 35063129)
- THY1 (Thy-1 cell surface antigen): reported as CD90; experiment (PMID 35063129)
- Mct4: experiment (PMID 33420491)
- L1TD1 (LINE1 type transposase domain containing 1): experiment (PMID 35063129)
- CRIPTO (cripto, EGF-CFC family member): experiment (PMID 35063129)
- NANOG (Nanog homeobox): experiment (PMID 35063129)
- KRT8 (keratin 8): experiment (PMID 33420491)
- TRA-1-60: experiment (PMID 35063129)
- CDH3 (cadherin 3): experiment (PMID 33420491)
- Tpdpa: experiment (PMID 33420491)
- TFAP2C (transcription factor AP-2 gamma): experiment (PMID 33420491)
- SOX2 (SRY-box transcription factor 2): experiment (PMID 35063129)
- FUT4 (fucosyltransferase 4): reported as SSEA-1; review (PMID 33717123)
- Mct1: experiment (PMID 33420491)
- REXO1 (RNA exonuclease 1 homolog): reported as REX1; experiment (PMID 35063129)
- PAX6 (paired box 6): experiment (PMID 32646524)
